Organism: Homo sapiens
Source: Harmonizome dataset Allen Brain Atlas Prenatal Human Brain Tissue Gene Expression Profiles
Set type: tissue
Association: gene-tissue associations by differential expression of gene across tissues
Measurement: gene expression by microarray

High expression (1641):
KCNK3, ARHGAP30, TEX14, CLRN1, MYH1, MTHFS, NETO1, ANXA8, SASH1, ATP23, ALKAL1, RHBG, ARV1, IGFBP6, ZNG1E, LOC646548, STAMBPL1, CHRM3, ZNG1F, AQP3, VTCN1, ADAM29, GLS, SLC25A48, KANK3,
MINAR1, PTX3, DARS2, HS3ST3B1, CD177, RASSF7, ALOX5, PITX3, ZNF488, ZNG1A, ZFAND6, ATP13A2, TTC9, CADM2, LACTB, DKFZP586I1420, PKDREJ, ISCA1, C1QTNF9, AP2A1, UNC93B5, LMO7DN, RTN4, OTULINL, LOC650157,
SULT1A1, PPP3CA, CYB5A, AP5M1, NANS, PHLDA3, ST3GAL5, NECTIN1, B3GAT2, MPP3, NDUFAF4, RAP1GDS1, PRM2, TIMM17A, GBA3, APOOL, TRIM7, TESMIN, ULK2, MAST1, SCOC, ESRRG, SLC35F1, MESP2, GDF7,
FGF12, KCTD14, CHPT1, LOC154761, LINC02381, NXPH1, C11ORF48, LANCL3, NQO2, SERPINH1, TBC1D9, GPLD1, NAA20, ANXA3, SYT1, EVC, MYSM1, PER3, IRX2-DT, PSPN, FAM222A, DMBT1, TRIM47, ALDOB, LPIN2,
BAIAP2L2, TMCC2, FAM91A1, LRRK2, ZNF542P, NR3C2, SHROOM3, LOC100240734, PHEX, GGH, CRTAM, DEFB124, LOC729739, RAD23A, BDNF-AS, BCL2A1, NME3, WNT10B, PDE6D, NDUFS4, TPCN1, SEC23A, PKIB, ASPH, MARVELD3,
MDGA2, APOE, RGS17, SNAI3, MAFB, CCDC157, GRIK1, EIF4E, IDH3A, LRRN4CL, MORC1, WDR11, ENO2, DHRS7, SESTD1, HS3ST3A1, KANK1, NECAB3, PIK3CB, ATP5PDP3, TBC1D24, SNAP91, PGAP4, DPYSL2, GULP1,
TNNI3, CD163L1, KIF3A, PAK1, TMEM154, APC, GSG1L, PLEKHB1, REEP2, EMC3, PRDX3, DSTNP3, ARHGAP9, STXBP5L, PRL, KCND2, PLA2G5, AK4, AMDHD1, RHCG, FLJ12825, PPIAP26, SLC4A11, C5orf46, LINC01116,
ATP2B2, PEPD, MAL2, DYNLT3, SDHB, TSKS, ZNRF2, LPXN, MGC12916, ANKRD7, HPRT1, GRIK4, OXCT1, PAX1, MT1M, RBP5, CRAT, SGCZ, GPR84, C1QTNF9B, SIRT2, ILRUN, BBOX1, IRX2, DNER,
CORO6, BIN1, INS, ACAN, LOC131055, C14orf119, MATK, LACC1, CRIP3, HEPACAM, CRTAC1, EMC2, MB, SLCO1A2, DSTN, MT1E, NGRN, GPR160, RAB1A, AGMAT, CRIPTO3, BSPRY, PMP2, IL16, CCT6B,
CSN1S2AP, CASS4, SOCS5, ACSL6, OAZ3, SLC25A15, CPOX, SH3GLB1, SV2B, ALDOC, HMX2, RAP1GAP2, TMEM52, ZNF496, THSD7B, LOC642131, AIFM1, INPP1, IL17RB, BARHL1, SKAP2, TRIM29, RFPL1S, LOC732272, WFDC1,
TFG, KCTD9, OR2T8, CMAS, NAG18, CD47, ACYP2, PRKRA, AGL, ME1, ACOT7, KPRP, CALCRL, HAS1, VSX2, OSGIN2, MTPN, HUS1B, SLC2A9, PPP1R15A, WNT5B, ARMCX3, LINC01096, UTS2, PCDHGA5,
ACTR10, SDHC, MTX2, FAM177A1, VPS13A, ANKS1B, FRY, YJEFN3, CEACAM4, FBXO34, DNHD1, KLHDC8A, SERINC1, OR4A16, RNPS1P1, XPNPEP1, NTRK1, RARG, WWP1, TOR1B, TSPAN4, USP14, PPIAL4G, PPP3R2, CD8B,
UBLCP1, CRACR2A, PRKCB, CALB2, THRSP, STX3, FKBP3, MRAP, SLC35F3, RIPPLY2, MME, CARD19, FLJ32154, INGX, LGI1, SUSD5, SAMSN1, ADA2, PRADC1, GASK1B, PRKAR1A, LINC00301, CA10, OPA1, FAM3C,
TIMM21, OAT, IL1RN, ENPP2, AGT, PPIAP31, TMEM229B, HOXB5, ACER3, RGS11, GGCT, PLPP7, ANAPC13, DCAF10, OPRK1, NARS1, PTS, PABIR1, LAP3, NT5E, SLC44A3, ATRX, AP1S2, ZNF771, LINC01128,
ADSS2, PADI2, ZNF823, TRIM37, PYCR2, RAB42, SLC41A2, TSNAX, ITFG1, PDSS1, FAM131C, EIF1AY, TUSC3, OR2T1, CTSG, TAOK2, SETD9, LAD1, ABRAXAS2, PNLIPRP2, TAS2R20, ZC3H15, LRRN2, OCIAD1, ANGPT4,
FBH1, PSMC5, CHMP6, STXBP5, YAF2, SLC5A7, DBH, TRPC1, PELP1, FBXO25, ZMAT4, HLA-DQA1, ZNF229, TMEM65, MYCBP2, ZNF747, TMSB4XP8, RNF183, NDUFA5, CLVS1, CLDN4, DBX2, RAP1A, LOC100240735, B3GNT4,
DTNB, LMO2, ZNF541, CLIC2, CISD2, TBC1D5, HCST, CAMK2N1, TSPAN7, CBLN4, CNIH1, ATP2C1, FGF20, AIMP2, MRPL46, SIAE, TMUB1, MEDAG, FSCB, MTOR, CRIPTO, RPF2, RNF175, MAP3K6, LRAT,
HABP2, CHAC2, HLA-H, SMPDL3A, MTRF1L, DEMA1, FBXL15, MCU, SNCA, METTL4, PHACTR2, AKAP19, BEND6, SCGB3A1, LOC100288911, MSRB2, FRMPD1, ALDH5A1, MECR, FAM174A, CCDC86, EDNRB, RFK, SDSL, FFAR1,
THOC7, SF3A2, WFDC12, MYBPC2, FAM3B, AKAP12, HOXA3, TOM1L1, FBXO2, ATP5F1C, GUCY2GP, TMEM191C, C1orf185, HOXD3, MRPS34, SLC35G2, ZNF846, IL12B, DCTN6, LMOD3, FANCL, SBDS, SNX21, MORF4, ARPC1A,
GRPEL2, NMD3, TBC1D32, CD40, VDAC3, TSPAN1, TRIM74, HOXB3, GPR6, ETFA, TMEM126B, ANKRD29, OR2A14, FABP12, POMC, CKMT1B, NHS, DNAJB4, CYP2S1, RABGGTB, SDHCP2, KLK10, INAFM1, LHB, MOB3C,
NDRG4, MDH1B, SERF1B, HCG26, HOXB4, R3HDM2, MTHFD2, NDST3, SCLY, WFDC3, CCHCR1, PRSS55, DDX25, TRNT1, ATP6V0A4, GPR17, DSTYK, LRRN1, DPP8, RAB5A, RSPO2, MGST3, CYRIB, NFU1, CNTN6,
LOC100131315, FOXN3-AS2, GPATCH11, TMEM100, STRN4, DENND2D, CYCS, ISX, PSPC1, LOC643997, SNX14, FEZ2, RNLS, PRKCE, SLC25A33, TAAR6, IDH3G, CA2, HSPA4L, STPG1, SNRNP25, IL17RE, NOS1, ST6GAL2, OPN5,
RAB11FIP5, CAMK2B, PRKAR2A, SLC10A3, HABP4, ANKRD23, DLEU7, MIR22HG, IRX1, ACR, OOEP, CD320, ARHGAP24, NUDT6, ALDH8A1, CMC2, GLUD2, CCNI, CREB3L3, NOL3, CCR2, SLAMF6, CXADRP3, GDF10, CLDN7,
SPATA20, BCAN, RFX4, ATP12A, CD180, PPFIA4, TPH2, FUT1, GANAB, IFIT3, DUX4L15, NUPR2, ZIC1, METTL5, HOXB2, NFKBIZ, SLC39A12, TXNL4A, CARTPT, AK3, ARSF, PNPLA4, HOXA4, MXRA7, HSD17B6,
PTPN6, NOTCH4, ZFAND2A, EGFR, TMEM191A, CDC42SE2, CFAP299, HCFC1R1, E2F4, FECH, PATJ, USH2A, NKX6-2, ZIC4, CXCL3, BTD, CPEB2, WDR72, CMPK1, MSH3, PTEN, GNG3, OMG, KLRC3, TNFSF9,
SELENOM, OR14C36, HOXA6, SYNGR3, DNAJB9, PIGS, HDDC2, ZMIZ2, UPB1, ASPHD2, NPPA, KCNH6, BRINP1, STAP2, NECAP1, MT1L, DNAJC13, LOC642943, ATP6V0B, TRIM50, CPEB3, TRIM2, TCEAL7, FAM163A, UBE2V2,
LOXL2, OR5AC2, LOC643387, PTPN14, SUMF2, PGRMC1, CYLD, LOC554207, NCOR1P1, OXSR1, URI1, CDC37L1, CHM, ENTPD4, SEPTIN4, GH1, BLTP1, ITPKB, PDRG1, LOC151174, CRIM1, CHAC1, HIPK3, C3orf62, GPC5,
LAMTOR3, OR2T33, DUSP23, CLEC2L, DUSP13B, TRIM10, FGF14, COX5A, RIDA, SLC34A1, SPAG4, AP4S1, FGF1, SMAD5-AS1, C1D, CISD1, LRRC66, YBX2, NDEL1, CPPED1, TSPYL2, SESN1, EEF1E1, ITM2B, SKAP1,
OR13A1, SLC6A2, ZCWPW1, RUBCN, EEF1A2, RASA1, MEIS1, PLPP1, SELENOT, LGALS1, PYROXD2, DDX31, MVP, UBA3, STBD1, DRC1, FMR1NB, SCAP, ST20, DNASE1L1, HDAC11, MTO1, ITGB1BP1, CYB5R4, MACC1,
TAX1BP1, LURAP1L, GFAP, CST3, AFG3L2, CPXM2, RASGRF1, ADD3, AMACR, ZNF383, GML, ATP6AP2, LYPLAL1, CST5, ZNF521, UBL3, B4GALT6, GBE1, PTPN18, LINC03124, TYRP1, DYM, SNX27, SMIM22, PRX,
TOMM34, BCL2L10, SYP, RBAKDN, CLEC4M, NIPSNAP3A, SYCE3, CA5BP1, HAPSTR1, CFAP77, TJP1, TMEM143, MKKS, DKFZp434L192, FAH, RCVRN, POMGNT2, TVP23C, TAF9, OR4C16, ALPP, ABI3BP, FBLN7, MT1H, TPI1P2,
GPX1, IMPG1, KIF3B, MTIF2, SLC39A9, COL26A1, CNKSR1, ABHD12B, DOCK10, B3GALNT1, PGM3, MADD, SEC16B, BHLHE23, AFAP1L2, BPGM, CLEC4A, TBC1D4, HOXA2, SEMA5A, PGC, HOXD12, CHGA, CARD10, ALDOA,
LOC148430, TUBA4A, CALCA, TSC22D3, PYROXD1, LILRA1, NLRP3, LOC401176, VAPA, ACSL3, FGF5, HSPB8, TMEM114, LINC00668, C18orf32, RNASE9, GFM1, TAB3, ULK4P3, PRR22, ENHO, POLR3B, LYPD3, IMPA1, CASD1,
TUBA3D, RHPN2, OR3A1, ZSWIM3, ERG, FAR2P1, MLF1, MMP16, BMX, PLA2G10, LOC645769, MOB4, SELE, MORF4L1, SHFL, THAP9, MAN1B1-DT, SSH3, KRT78, CHRNA7, CCPG1, NAA10, TFPI, DLL3, LRFN5,
CPNE9, FNDC4, SEC11C, MRPL39, SLC1A4, SCN4B, GAL3ST1, LOC100129104, KRT18P55, SLC22A13, NEFM, LINC00598, SNCG, CIMIP5, LOC344382, CAGE1, DIO3OS, PLEKHB2, ASB12, B3GAT1-DT, MRGPRX1, C10orf105, FSCN2, TAS2R43, CHGB,
NKX6-1, MOG, LOC100128174, TPBG, LOC440570, AGPAT3, PGM1, GM2A, PRICKLE1, C11orf40, TMEM82, CYP4A11, COX4I1, PLD4, COQ10B, MGC15885, NAP1L2, TUBA8, KLF6, BCAR3, FHDC1, ROPN1L, MAP3K8, VBP1, DYNLT5,
ARL6, CDK8, FAM53A, COMTD1, BRMS1L, CEACAM21, FOXD4L3, CCDC178, NEFL, MRPL1, UCHL5, NBDY, CELF2, PDCD5, CAMTA1, NT5DC3, ID1, HAGHL, PSME3, RAB6A, LRRC37A3, SEZ6L2, GNAT1, SSTR1, NXPH2,
NDUFA12, ATP5F1D, AOX1, SDR16C5, TUBG2, XPA, YKT6, MRFAP1, CHMP5, PRICKLE2, C1DP3, MINDY4, FBXL21P, KCTD12, FNDC10, CYP4B1, DESI1, MED10, LOC392352, ATG16L2, GJA1, PLD5, KLRC2, PDE4DIP, QNG1,
RAB6C, CAB39, PMEL, ANKRD13A, LOC644172, KRTAP6-3, ZP3, PLA2G12A, HOXA7, SESN2, SMTNL2, FNDC5, RSPO4, HOXB7, ZNHIT3, RAB5IF, ATP6V1D, RNF217, MRPL20, MTMR9, CCNC, POU4F1, CDKN2A, MGAT4B, SPANXD,
LOC646127, SMCO3, ATP6V1H, LOC388882, PAQR8, HSBP1L1, ACTRT3, MGST1, LIG4, GOLT1B, FCER1A, PLSCR4, LRRC40, CLTCL1, FER1L5, CAPZA2, SLC44A1, REG1A, UQCRFS1, DPF3, NR0B1, LOC728100, RFPL3, NICN1, RCHY1,
COPS6, CATSPER2P1, PAX9, MAPK10, FOXD4, VTI1B, PYHIN1, STK39, ADAMTS20, GSTM1, ALK, DMXL2, REEP5, SKP1, RELL2, MRPL18, RADX, BCHE, RGPD4-DT, HNMT, SEC14L4, CHD5, DEPP1, ZNF319, RETREG1,
PIR, PKM, TEN1, TMEM37, NLRC4, MGST2, SPCS1, MUC3B, ORC3, SLC22A10, CDRT15P3, HID1, CASC15, SLC67A1, PARP12, RPS6KC1, NKX2-2, ZNF23, TPSG1, PWARSN, TTC38, RARA, CALY, SCN11A, ALG6,
SH3D19, MTFR1L, OR13F1, RAB11A, KLHL1, DCTN2, POLD4, RGS13, SELENOI, CROT, ARL8B, OR4D9, ROBO3, NIPAL3, PLEKHG1, PIP4K2C, EPHA1, GPHA2, ZBTB24, RRH, AK8, EID2, BMAL2, PPHLN1, MCFD2,
HCK, MYL10, CTRL, PCSK1N, FBP1, EPS15, SPACA7, LOC729317, PGPEP1L, NUDT18, TCFL5, ABCA5, PDGFB, CRYBG2, ZIC2, DGLUCY, DGCR6L, ANXA2R, RAB18, GLRX2, ARL2, ANKRD30BL, OR5T3, TBC1D10C, OR1D4,
GPR132, ASAH1, NPS, KIFAP3, TRPM2, HEATR5A, GEMIN2, DDIT3, FAM43A, TMEM174, LLGL2, ABCA17P, FH, FOXB2, SLC8A1, PRSS2, SYT13, NAPG, GCHFR, SLC18B1, TMPRSS11E, NDUFV2, MOV10, CCDC80, GADD45A,
KRT72, HOXD1, RIT2, ATP8A2, LONP2, CLCN5, UCHL3, ZNF295-AS1, OSTN, CAPN1, CRBN, DACH1, APOLD1, NME1, MIMS1, FAABTP, HHAT, CLPS, RAMP1, EPS8L1, VWCE, ARRDC2, TCP11, NDRG2, JADE3,
JCAD, RTBDN, UBE2B, HTR1E, MYOC, PGAP6, LINC00942, EPPK1, BANK1, SPATA7, PPP1R2B, PPFIA3, KLHL36, IL4I1, ATP5F1EP2, RAB3B, COX17, MINDY3, EPCAM, RALBP1, SNPH, CCNP, LOC442293, UQCRBP1, TTC13,
GLTP, GGNBP2, BHLHE40, AGPAT1, DDI2, AFG1L, C9, KCTD8, RBMS3, ZBTB8OSP1, RALA, KCTD9P6, AHCYL1, FRRS1L, REG1B, GALR3, MYLK2, NANOGP1, F12, CEP63, IDE, DNPEP, FBXW2, RBKS, OGFR,
DCLK2, BCL3, NOXO1, ZFP42, RIOK3, KRT85, ATP5F1B, CHST4, TLDC2, C11orf87, POF1B, GYG1, POTEI, PRSS3P2, TSACC, FLJ22184, LOC126170, FKBP1B, RNF8, TRMT11, FBXW5, FLJ20712, DNAJC7, TSC22D4, ADAP1,
CD69, KIF21B, PDCD6, RGS21, C2, BLOC1S2, TSNAXIP1, PHF11, GNPAT, KLHL34, SYT10, OR1J4, KLHL18, HS3ST5, VDAC1P1, CIB4, TADA1, IFT57, RNF5P1, CYBB, FOXN3, HMG20A, MDGA1, FSD1, LLGL1,
ZAN, PRSS3, MYO18A, ADM5, FAM13B, TBX3, MGMT, LINC00307, RINL, RIN2, GPR156, SLC4A4, U2AF1L4, LDLRAD4, LOC93622, MTMR7, CASP9, PPARA, TF, PHOX2B, BEND5, KRT86, DDIT4L, NME2P1, CCDC198,
GOLT1A, MOCS1, CRYBG1, S100A6, OLFM1, STRAP, FAM216A, GP1BB, APOC1, NKIRAS1, STN1, ARMC2, SPARCL1, PPL, HDHD5-AS1, PSMC6, PITPNC1, MRPL34, CCDC166, NUP43, OXCT2, ERBB3, OR51Q1, NINJ2, MAB21L3,
NF2, FBXO31, IFNG, CEACAM20, TPMT, FAM86DP, MYC, TGFBI, CPT1A, CRPPA, MPL, GXYLT2, SOCS1, SSMEM1, ZNF607, PDHX, GTF2E1, GRAMD2B, KCNJ16, SYNE4, BCL2L11, S100G, GFPT2, SMIM13, ZNF189,
TXN, KCNN2, PLA2G15, ETV2, APRG1, POU5F1, TCF21, HEBP1, MT1G, BHMT2, DDX59, BCAS1, UTS2B, SYMPK, TMEM61, TMEM191B, ACTR6, UTP18, LYSMD2, LRRC41, CIART, P4HA3, GADD45GIP1, SAMD5, COXFA4,
MAP1A, CKMT1A, N4BP1, CCDC90B, ATP5PO, ACCSL, PPCS, VCAM1, CRYAB, GLUD1, ALDH3A1, GHSR, DNAJA4, SERPINA1, PRODH, PZP, HSD3B7, MAD1L1, PABPC1P2, KLK2, USO1, SHOX, PCDH7, MAGEB18, EPB41L2,
LTN1, FUT5, SLC25A4, KCNC4, CRYBA2, KIF21A, ZFYVE21, AKAP6, SLC16A6P1, IL7R, PON3, SPMIP5, GORASP1, GON7, WDR41, HTT, LINC00632, TMPRSS9, EEF1A1P9, SHD, PRSS53, SACK1F, ITGA10, CIMAP1C, NR3C1,
LBX1-AS1, HAO1, GRIA4, ZBTB8B, GFRA3, HSPB2, TIMP3, SYNGR4, PFKFB1, SHLD2, PMP22, ACTC1, DAGLA, NDUFB5, PSMB11, JAK1, TRPC7, SLC14A2, FIBIN, PXMP4, MVK, TLCD2, FRAS1, GPX4, SULT1A4,
NAP1L3, LGMN, RCAN3, RASGRP2, WDR81, PRSS35, CPNE7, VASP, SERPINB13, TAAR5, NSDHL, ESR1, ST6GALNAC5, LINC01559, RTN3, CGRRF1, SPMIP4, LOC644794, ANGPTL6, VSIG10L, PCDH15, MT1F, CNBD1, SLC17A6, MSANTD2,
CD101, SLC50A1, NEU4, NDUFAF5, AMZ2, IL1RAP, PERP, LAGE3P1, MROH6, SLC24A2, TBXT, TRIM55, NEUROG3, RHOG, LOC729164, GTF2A2, NREP, UEVLD, ANKRD18A, PSMD1, NIPSNAP3B, DEDD2, NCAM2, CPT1C, VCPKMT,
TRAF5, NLRP2, PRCP, PUS10, ASCL5, KIAA1210, REEP6, MSANTD3, FNTA, LINC01588, DGKA, CCDC122, RNF44, TEX38, OSBP2, BAG1, SLC46A3, HESX1, TSPAN8, MSL3B, GJA8, GRIN2D, NME2, SRD5A1, ARHGEF37,
PAQR5, TAP2, PTPN20, AVPR2, HUNK, CDKL1, SMIM10L2B, FILIP1L, AGR3, ELAVL2, RYR2, SACK1E, GAS2, OGFRL1, SPPL2B, TMEM163, TNFRSF21, KRT18P65, AGBL4, CHRNA3, PIWIL3, MNDA, PPM1L, KLRC4, CFAP107,
PANK2, DIO3, FBXO7, LOC401131, HTR1F, HCCAT5, WARS1, ETFRF1, EXOC6B, KCNK6, CSPG5, SUPT3H, RRAGD, KIF2A, TENT5A, MIA, SNRNP27, LRRC4C, PIP4P2, LRBA, TLK1, GAL, LIX1, TPTE2P3, PRR5,
FAM47A, FGF3, IL2RB, HMOX2, XCR1, TYMP, EEF2KMT, CCDC18, SNX31, CALML4, GRM2, NAV1, INPP5F, MT1X, LOC100130987, ACAP2, DCST2, CCNE1, DRC9, LRRC37A16P, ANO3, ZBTB22, ABLIM1, KLRC1, NXPE1,
STMN3, SMCR5, ANOS1, STK40, RPS2, MTERF2, RASA2, TNFSF18, ATP5MG, PRDM1, MFSD2B, UQCRB, DUX4L3, DMAC1, TMEM59L, PNMA5, MBLAC1, TPM3, PROC, CDC42BPA, TEX36-AS1, SLC7A8, DENND5A, CFAP90, TTTY21,
MPP7, LRP11, MALSU1, BLVRB, KTN1-AS1, CHRFAM7A, EFHD1, PITPNM1, EPHX3, KCNC3, ZNF622, SNN, CNDP1, CGAS, RDX, ZNF790, TMEFF1, KRTAP6-1, KCNK1, CAMK2D, ABHD16B, SH3KBP1, IFI27, ACRBP, RPP25,
ATP5MC1P5, CSF3R, HSPA1A, FBXO3, PANK3, SCN2B, IGF2-AS, GPR143, GALNT7, ALPG, WNT11, C11orf52, ZNF883, C2CD2, DDX60, ANKIB1

Set: lateral reticular nucleus (principal part)
